LMX1A (Homo sapiens): relations recorded in curated interaction databases

LMX1A interacts with ATN1 (IntAct) [PMID 32814053]; BMPR2 (HPRD) [PMID 15188402]; GRB2 (IntAct/BioGRID) [PMID 25814554]; ISL1 (BioGRID/HPRD) [PMID 9452425]; KLK6 (IntAct) [PMID 32814053]; LDB1 (HPRD) [PMID 9315627]; LHX3 (BioGRID) [PMID 9452425]; TCF3 (BioGRID) [PMID 9199284].